Disease: thrombophlebitis
Species: Xenopus tropicalis
Database: Alliance of Genome Resources disease annotations
Description: A phlebitis that results from a blood clot in the vessel.
Identifier: DOID:3875
Synonyms: phlebitis and thrombophlebitis of superficial vessels of lower extremities; phlegmasia alba dolens; superficial thrombophlebitis of leg; thrombophlebitis of a superficial leg vein; thrombophlebitis of superficial veins of lower extremity
Parent terms: is a phlebitis; is a Venous Thrombosis
Evidence codes: IEA electronic annotation

Associated genes (2):
- mhc1-uaa (major histocompatibility complex, class I, UA alpha chain): implicated via orthology, IEA based on HLA-B (Hsa)
- mhc1-uca (major histocompatibility complex, class 1, UC alpha chain): implicated via orthology, IEA based on HLA-B (Hsa)
